Methadone Action Pathway
Homo sapiens, PathWhiz, Enrichment Map gene sets

Identifier: PW000414

Genes (36):
ADRA1A, ATP1A1, ATP1A2, ATP1A3, ATP1A4, ATP1B1, ATP1B2, ATP1B3, ATP1B4, CACNA1A, CACNA2D2, CACNB1, CHRNA4, CHRNB2, CYP2B6, CYP2C19, CYP2C8, CYP2D6, CYP3A4, CYP3A7, DRD1, FXYD2, GRIN1, GRIN2A, GRIN3A,
HTR1A, KCND2, KCNIP2, OPRM1, PCSK2, POMC, SCN10A, SCN1B, SLC6A2, SLC6A3, SLC6A4
